Disease: proliferative vasculopathy and hydranencephaly-hydrocephaly syndrome
Species: Homo sapiens
Database: Rat Genome Database disease ontology annotations
Description: A syndrome characterized by hydranencephaly, glomeruloid vasculopathy of the central nervous system and retinal vessels, diffuse clastic ischemic lesions of the brain stem, basal ganglia, and spinal cord with calcifications, and fetal akinesia with arthrogryposis that has material basis in homozygous or compound heterozygous mutation in the FLVCR2 gene on chromosome 14q24.3.
Identifier: DOID:0111666
Synonyms: cerebral proliferative glomeruloid vasculopathy; encephaloclastic proliferative vasculopathy; EPV; FLVCR2-related condition; Fowler syndrome; Fowler vasculopathy
Parent terms: is a autosomal recessive disease; is a syndrome; is a hydranencephaly
Evidence codes: EXP inferred from experiment; IAGP association of genotype and phenotype; ISS sequence or structural similarity

Genes annotated directly (1):
- FLVCR2 (FLVCR choline and putative heme transporter 2): EXP from CTD; IAGP from ClinVar; IAGP from OMIM; 5 more
